Gene group: Angiopoietins (ANGPT)
Species: Homo sapiens
Database: HGNC gene groups
Description: Angiopoietin is part of a family of vascular growth factors that play a role in embryonic and postnatal angiogenesis. Angiopoietin signaling most directly corresponds with angiogenesis, the process by which new arteries and veins form from preexisting blood vessels. Angiogenesis proceeds through sprouting, endothelial cell migration, proliferation, and vessel destabilization and stabilization. They are responsible for assembling and disassembling the endothelial lining of blood vessels. Angiopoietin cytokines are involved with controlling microvascular permeability, vasodilation, and vasoconstriction by signaling smooth muscle cells surrounding vessels. Angiopoietin-1 is critical for vessel maturation, adhesion, migration, and survival. Angiopoietin-2, on the other hand, promotes cell death and disrupts vascularization. Yet, when it is in conjunction with vascular endothelial growth factors, or VEGF, it can promote neo-vascularization. References: PMID:14648654.
Identifier: HGNC group 2327

Members (3):
- ANGPT1 (angiopoietin 1)
- ANGPT2 (angiopoietin 2)
- ANGPT4 (angiopoietin 4)
